16610948-Table3
Homo sapiens, Harmonizome dataset GeneSigDB Published Gene Signatures

Study: PMID:16610948
Link: http://genesigdb.org/genesigdb/signaturedetail.jsp?signatureId=16610948-Table3
Set type: PubMedID
Association: gene-PubMedID associations by PubMedID of publication reporting gene signature
Measurement: association by data aggregation

Genes (17):
CASK CFB FBXO7 FCGR3B HSD11B1 NFKB2 NMRAL1 NSD2 PTCH2 RLF SLC1A6 TBR1 TCL1A THPO TRIM31 VAC14 ZNF350
